# abnormal ureteric bud morphology

Organism: Mus musculus (genes given as human orthologs)
Source: Harmonizome dataset MPO Gene-Phenotype Associations
Set type: phenotype
Association: gene-phenotype associations from phenotyping studies of knockout mice
Measurement: association by various assays depending on phenotype

any structural anomaly of the epithelial swelling on the metanephric duct that elongates to invade the adjacent metanephric mesenchyme; interactions between the ureteric bud and the metanephric mesenchyme leads to the initiation of outgrowth and repetitive branching of the UB that ultimately generates the definitive renal collecting system and induces formation of renal vesicles from the mesenchyme tissue (Mammalian Phenotype Ontology, MP_0006032)

Genes (51):
- AMER1 (APC membrane recruitment protein 1)
- ATMIN (ATM interactor)
- BAG6 (BAG cochaperone 6)
- BCL2 (BCL2 apoptosis regulator)
- BMP4 (bone morphogenetic protein 4)
- CDH4 (cadherin 4)
- CTNNBIP1 (catenin beta interacting protein 1)
- DCHS1 (dachsous cadherin-related 1)
- DLG1 (discs large MAGUK scaffold protein 1)
- EMX2 (empty spiracles homeobox 2)
- EYA1 (EYA transcriptional coactivator and phosphatase 1)
- FAT4 (FAT atypical cadherin 4)
- FGF10 (fibroblast growth factor 10)
- FGF7 (fibroblast growth factor 7)
- FGFRL1 (fibroblast growth factor receptor like 1)
- FOXC1 (forkhead box C1)
- FOXD1 (forkhead box D1)
- FRAS1 (Fraser extracellular matrix complex subunit 1)
- GATA3 (GATA binding protein 3)
- GDF11 (growth differentiation factor 11)
- GDNF (glial cell derived neurotrophic factor)
- GFRA1 (GDNF family receptor alpha 1)
- GPC3 (glypican 3)
- GREM1 (gremlin 1, DAN family BMP antagonist)
- HS2ST1 (heparan sulfate 2-O-sulfotransferase 1)
- ILK (integrin linked kinase)
- ITGA8 (integrin subunit alpha 8)
- KIF26B (kinesin family member 26B)
- LAMA5 (laminin subunit alpha 5)
- LAMC1 (laminin subunit gamma 1)
- LGR4 (leucine rich repeat containing G protein-coupled receptor 4)
- LRP4 (LDL receptor related protein 4)
- LZTS2 (leucine zipper tumor suppressor 2)
- MMP14 (matrix metallopeptidase 14)
- MMP17 (matrix metallopeptidase 17)
- NOTCH2 (notch receptor 2)
- NPNT (nephronectin)
- OSR1 (odd-skipped related transcription factor 1)
- PARVA (parvin alpha)
- PAX2 (paired box 2)
- PBX1 (PBX homeobox 1)
- PLXNB1 (plexin B1)
- RET (ret proto-oncogene)
- SALL1 (spalt like transcription factor 1)
- SIX2 (SIX homeobox 2)
- SLIT2 (slit guidance ligand 2)
- SPRY1 (sprouty RTK signaling antagonist 1)
- TCF21 (transcription factor 21)
- TRPS1 (transcriptional repressor GATA binding 1)
- WNT11 (Wnt family member 11)
- WNT9B (Wnt family member 9B)

Link: http://www.informatics.jax.org/searches/Phat.cgi?id=MP:0006032
